microRNA family: miR-411-3p
Species: Mus musculus
Database: TargetScan Mouse
Method: predicted from conserved seed matches in 3' UTRs; 8mer sites are usually the strongest, then 7mer-m8 and 7mer-A1

Predicted targets whose best site is 7mer-1a (96):
Fam167a Tmem248 Ccnt2 Ankrd17 1110002L01Rik Rc3h1 Spocd1 Kcnb1 Phf11c Thsd4 Dusp8 Ahsa2 Sox12 Filip1l Rab21 Cdh2 Ahr Mtdh Cul5 Trim36 Sec23ip Dlg1 Tspan2 Lrrc4c Dph6
Rbm26 Slc15a5 Ube2d2a Crispld1 Wdr82 Herc4 Brd10 Mb21d2 Sh3kbp1 Gpr173 Jph4 Psmg4 Rgs8 Fam114a1 Arhgap30 Kcnk10 Lingo2 Ugdh Slc13a2 Ube2r2 Cyria Heatr5a App Mapre2 Ppid
Thrb Gabpa Pdzd8 Rap1b Gpx4 Hic2 Chd7 Ust Pappa Myo9b Amfr Zfp219 Tfap2b Rhob Carf Slmap Dgkg Tafa1 Vmac Snx16 Slfn3 Tmub2 Ankhd1 Acp1 Ntrk3
Marchf1 Zdhhc20 Mttp Slc25a31 Srcin1 Prtg Map3k21 Nucks1 Kidins220 Krcc1 Nkiras1 Ddx31 Tmem170b Pdk3 Gm9804 Fam228a Vat1l Znrf3 Uqcc1 Lnpk Ypel5

Predicted targets whose best site is 7mer-m8 (118):
- Tmed9 (transmembrane p24 trafficking protein 9)
- Cry1 (cryptochrome circadian regulator 1)
- Tenm4 (teneurin transmembrane protein 4)
- Ube2v2 (ubiquitin-conjugating enzyme E2 variant 2)
- Ccdc125 (coiled-coil domain containing 125)
- Hrct1 (histidine rich carboxyl terminus 1)
- Mgat4a (mannoside acetylglucosaminyltransferase 4, isoenzyme A)
- Esrp1 (epithelial splicing regulatory protein 1)
- Rnf150 (ring finger protein 150)
- Cltc (clathrin heavy chain)
- Cdkl2 (cyclin dependent kinase like 2)
- Slc12a6 (solute carrier family 12, member 6)
- Tmx1 (thioredoxin-related transmembrane protein 1)
- Pggt1b (protein geranylgeranyltransferase type I, beta subunit)
- Sall1 (spalt like transcription factor 1)
- Grm3 (glutamate receptor, metabotropic 3)
- Trib2 (tribbles pseudokinase 2)
- Cys1 (cystin 1)
- Lhfpl2 (lipoma HMGIC fusion partner-like 2)
- Bclaf1 (BCL2-associated transcription factor 1)
- Pak2 (p21 (RAC1) activated kinase 2)
- Col3a1 (collagen, type III, alpha 1)
- Trabd2b (TraB domain containing 2B)
- Naa50 (N(alpha)-acetyltransferase 50, NatE catalytic subunit)
- Atp6v1g1 (ATPase, H+ transporting, lysosomal V1 subunit G1)
- Ndufb9 (NADH:ubiquinone oxidoreductase subunit B9)
- Tro (trophinin)
- Tmod3 (tropomodulin 3)
- Fyttd1 (forty-two-three domain containing 1)
- Slc30a1 (solute carrier family 30 (zinc transporter), member 1)
- Prkd3 (protein kinase D3)
- Tnfsf11 (tumor necrosis factor (ligand) superfamily, member 11)
- Rc3h2 (ring finger and CCCH-type zinc finger domains 2)
- Lrp2bp (Lrp2 binding protein)
- Limch1 (LIM and calponin homology domains 1)
- Acbd3 (acyl-Coenzyme A binding domain containing 3)
- Zbtb1 (zinc finger and BTB domain containing 1)
- Foxf1 (forkhead box F1)
- Opcml (opioid binding protein/cell adhesion molecule-like)
- Tnpo1 (transportin 1)
- Cep170 (centrosomal protein 170)
- Fnbp1l (formin binding protein 1-like)
- Dnah8 (dynein, axonemal, heavy chain 8)
- Sumo2 (small ubiquitin-like modifier 2)
- Coq8a (coenzyme Q8A)
- Col24a1 (collagen, type XXIV, alpha 1)
- Cadm1 (cell adhesion molecule 1)
- Nwd2 (NACHT and WD repeat domain containing 2)
- Tjp1 (tight junction protein 1)
- Bnc2 (basonuclin zinc finger protein 2)
- Smurf2 (SMAD specific E3 ubiquitin protein ligase 2)
- Crebrf (CREB3 regulatory factor)
- Slc10a7 (solute carrier family 10 (sodium/bile acid cotransporter family), member 7)
- Dcun1d5 (defective in cullin neddylation 1 domain containing 5)
- Psme3 (proteaseome (prosome, macropain) activator subunit 3 (PA28 gamma, Ki))
- Ppp2r2c (protein phosphatase 2, regulatory subunit B, gamma)
- Ptprd (protein tyrosine phosphatase receptor type D)
- Sephs1 (selenophosphate synthetase 1)
- Itgb6 (integrin beta 6)
- Dynlt5 (dynein light chain Tctex-type 5)
- Sltm (SAFB-like, transcription modulator)
- Trps1 (transcriptional repressor GATA binding 1)
- Homer1 (homer scaffolding protein 1)
- Prickle2 (prickle planar cell polarity protein 2)
- Leng9 (leukocyte receptor cluster (LRC) member 9)
- Kdm2b (lysine (K)-specific demethylase 2B)
- Tsc22d2 (TSC22 domain family, member 2)
- Tram1 (translocating chain-associating membrane protein 1)
- Nrip1 (nuclear receptor interacting protein 1)
- Ccn2 (cellular communication network factor 2)
- Luc7l2 (LUC7-like 2 (S. cerevisiae))
- Ppargc1a (peroxisome proliferative activated receptor, gamma, coactivator 1 alpha)
- Ppp3ca (protein phosphatase 3, catalytic subunit, alpha isoform)
- Gdf6 (growth differentiation factor 6)
- Wdr44 (WD repeat domain 44)
- Mef2d (myocyte enhancer factor 2D)
- Spta1 (spectrin alpha, erythrocytic 1)
- Msi1 (musashi RNA-binding protein 1)
- Alcam (activated leukocyte cell adhesion molecule)
- Bach2 (BTB and CNC homology, basic leucine zipper transcription factor 2)
- Arih1 (ariadne RBR E3 ubiquitin protein ligase 1)
- Adat2 (adenosine deaminase, tRNA-specific 2)
- Plppr5 (phospholipid phosphatase related 5)
- Kdm7a (lysine (K)-specific demethylase 7A)
- Ctbp2 (C-terminal binding protein 2)
- Pfn2 (profilin 2)
- Lin52 (lin-52 DREAM MuvB core complex component)
- Spty2d1 (SPT2 chromatin protein domain containing 1)
- Ssh2 (slingshot protein phosphatase 2)
- Ubr5 (ubiquitin protein ligase E3 component n-recognin 5)
- Clasp1 (CLIP associating protein 1)
- Samd4 (sterile alpha motif domain containing 4)
- Slk (STE20-like kinase)
- Kcmf1 (potassium channel modulatory factor 1)
- Hoxc10 (homeobox C10)
- Slc25a51 (solute carrier family 25, member 51)
- Erbb4 (erb-b2 receptor tyrosine kinase 4)
- Fxr1 (FMR1 autosomal homolog 1)
- Capzb (capping actin protein of muscle Z-line subunit beta)
- Yy1 (YY1 transcription factor)
- Mex3c (mex3 RNA binding family member C)
- Rybp (RING1 and YY1 binding protein)
- Zfp280c (zinc finger protein 280C)
- Phf21a (PHD finger protein 21A)
- Epha6 (Eph receptor A6)
- Lox (lysyl oxidase)
- Meis1 (Meis homeobox 1)
- Phyhipl (phytanoyl-CoA hydroxylase interacting protein-like)
- Phip (pleckstrin homology domain interacting protein)
- Hoxa10 (homeobox A10)
- Fgf10 (fibroblast growth factor 10)
- Prr7 (proline rich 7 (synaptic))
- Sec24b (SEC24 homolog B, COPII coat complex component)
- Smc3 (structural maintenance of chromosomes 3)
- Veph1 (ventricular zone expressed PH domain-containing 1)
- Luc7l3 (LUC7-like 3 (S. cerevisiae))
- Dram1 (DNA-damage regulated autophagy modulator 1)
- 1700025G04Rik (RIKEN cDNA 1700025G04 gene)

Predicted targets whose best site is 8mer (88):
Smad4, Arfip1, Cebpb, Gdnf, Rfx3, Pura, Foxp2, Stau2, Htr4, Mideas, Lemd3, Ccdc89, Pgm3, Smurf1, Igf1r, Zfhx4, Ago3, Ptpn9, Mrps18c, Il1rapl1, Tmem204, Hhip, Plxdc2, P2ry1, Bcap29,
Rfx6, Abca5, Elf2, Xpr1, Tshz1, Slc39a5, Aak1, Tnrc6c, Tcaim, Rassf6, Matr3, Plch1, Hacd2, Themis, Gng5, Gca, Fam78b, Csnk2a2, Apba1, Dact3, Fam174a, Slc35f3, Zfp292, Peak1, Sp3,
Synj2bp, Tcf7l2, Nsun3, Helz, Lhx6, Col17a1, Ube3a, Slc1a2, Fkbp15, Dgkb, Hspa4l, Cenpb, Proser2, Emc3, Otp, Papolg, Hpd, Setdb1, Rai1, Rab11fip2, Tnrc6b, Rbm28, Fam133b, Dusp10, Cep15,
Nr4a3, Ca5b, Id4, Jmjd1c, Polr1d, Ago4, Spock3, Rif1, Cnot6, Hook3, Sbk1, Slitrk4, Elavl4
